Organism: Drosophila melanogaster
Source: FlyEnrichr library GO Biological Process GeneRIF Predicted zscore
Set type: genes predicted for the term from their co-expression with genes already linked to it

Genes (89):
- Acsl (Acyl-CoA synthetase long-chain)
- Adh (Alcohol dehydrogenase)
- Alas (Aminolevulinate synthase)
- Aldh (Aldehyde dehydrogenase)
- Amph (Amphiphysin)
- anchor (anchor)
- bdl (borderless)
- betaTub97EF (beta-Tubulin at 97EF)
- bgm (bubblegum)
- CLIP-190 (Cytoplasmic linker protein 190)
- cry (cryptochrome)
- CrzR (Corazonin receptor)
- D2hgdh (D-2-hydroxyglutaric acid dehydrogenase)
- speck (speck)
- Desat1 (Desaturase 1)
- Dif (Dorsal-related immunity factor)
- dsb (debris buster)
- eas (easily shocked)
- Eno (Enolase)
- Est-6 (Esterase 6)
- fbl (fumble)
- Fhos (Formin homology 2 domain containing)
- Fmo-2 (Flavin-containing monooxygenase 2)
- foxo (forkhead box, sub-group O)
- Gal (beta galactosidase)
- Gba1b (Glucocerebrosidase 1b)
- Gk1 (Glycerol kinase 1)
- Gnmt (Glycine N-methyltransferase)
- Gpdh1 (Glycerol-3-phosphate dehydrogenase 1)
- Gpo1 (Glycerophosphate oxidase 1)
- HDAC6 (Histone deacetylase 6)
- Idgf4 (Imaginal disc growth factor 4)
- Idh (Isocitrate dehydrogenase)
- if (inflated)
- Indy (I'm not dead yet)
- Iris (iris)
- Irk2 (Inwardly rectifying potassium channel 2)
- IscU (Iron-sulfur cluster assembly enzyme)
- jar (jaguar)
- Lpin (Lipin)
- LpR1 (Lipophorin receptor 1)
- mAcon1 (Mitochondrial aconitase 1)
- Marf (Mitochondrial assembly regulatory factor)
- Men (Malic enzyme)
- Mfe2 (peroxisomal Multifunctional enzyme type 2)
- mino (minotaur)
- Mlp84B (Muscle LIM protein at 84B)
- mlt (mulet)
- modSP (modular serine protease)
- Mpc1 (Mitochondrial pyruvate carrier)
- mxt (mextli)
- nec (necrotic)
- Nep4 (Neprilysin 4)
- Nha1 (Na[+]/H[+] hydrogen antiporter 1)
- Nha2 (Na[+]/H[+] hydrogen antiporter 2)
- Npl4 (Nuclear protein localization 4)
- Oda (Ornithine decarboxylase antizyme)
- PGRP-LC (Peptidoglycan recognition protein LC)
- Pink1 (PTEN-induced putative kinase 1)
- PKD (Protein Kinase D)
- pug (pugilist)
- RFeSP (Rieske iron-sulfur protein)
- Rim2 (Replication in mitochondria 2)
- sals (sarcomere length short)
- SdhB (Succinate dehydrogenase, subunit B (iron-sulfur))
- SERCA (Sarco/endoplasmic reticulum Ca(2+)-ATPase)
- Sesn (Sestrin)
- sls (sallimus)
- smp-30 (Senescence marker protein-30)
- SPE (Spatzle-Processing Enzyme)
- Spn42Dd (Serpin 42Dd)
- Srpk79D (Serine-arginine protein kinase at 79D)
- stmA (stambha A)
- Strn-Mlck (Stretchin-Mlck)
- svp (seven up)
- t (tan)
- tn (thin)
- Tps1 (Trehalose-6-phosphate synthase 1)
- Treh (Trehalase)
- tsl (torso-like)
- up (upheld)
- Vha55 (Vacuolar H[+]-ATPase 55kD subunit)
- wat (waterproof)
- wdp (windpipe)
- Wdr62 (WD repeat domain 62)
- whd (withered)
- wupA (wings up A)
- Zasp52 (Z band alternatively spliced PDZ-motif protein 52)
- Zasp66 (Z band alternatively spliced PDZ-motif protein 66)

Gene list: acetyl-CoA metabolic process (GO:0006084)
